GO term: regulation of protein modification process
Species: Rattus norvegicus
Database: Gene Ontology annotations
Description: Any process that modulates the frequency, rate or extent of the covalent alteration of one or more amino acid residues within a protein.
Identifier: GO:0031399
Parent terms: is a regulation of protein metabolic process
Regulates: regulates protein modification process
Child terms with annotated genes: regulation of protein phosphorylation (90); regulation of protein glutathionylation (1); negative regulation of protein modification process (122); positive regulation of protein modification process (184); regulation of protein deacetylation (4); regulation of peptidyl-lysine crotonylation (1); regulation of post-translational protein modification (232); regulation of protein acetylation (2); regulation of protein lipidation (2)
Aspect: biological process
Further genes annotated only to more specific terms: 319
Evidence codes: IBA biological aspect of ancestor; IEA electronic annotation; IMP mutant phenotype

Genes annotated directly (3):
- Ehmt2 (euchromatic histone lysine methyltransferase 2): involved in, IMP PMID:22514307
- Hhatl (hedgehog acyltransferase-like): involved in, IBA
- Sqstm1 (sequestosome 1): involved in, IEA
